Organism: Mus musculus
Source: MSigDB 2026.2.Mm, GO biological process

Members (24):
- Ptpn6 (protein tyrosine phosphatase, non-receptor type 6)
- Podxl (podocalyxin-like)
- Ift74 (intraflagellar transport 74)
- Ccl21b (C-C motif chemokine ligand 21B (leucine))
- Ccl21a (C-C motif chemokine ligand 21 (serine))
- Lif (leukemia inhibitory factor)
- Tgfb2 (transforming growth factor, beta 2)
- Cd3e (CD3 antigen, epsilon polypeptide)
- Syk (spleen tyrosine kinase)
- Foxc2 (forkhead box C2)
- Rac3 (Rac family small GTPase 3)
- Cib1 (calcium and integrin binding 1)
- Ccl5 (C-C motif chemokine ligand 5)
- Cd24a (CD24a antigen)
- Nckap1l (NCK associated protein 1 like)
- Cxcl13 (C-X-C motif chemokine ligand 13)
- Ret (ret proto-oncogene)
- Piezo1 (piezo-type mechanosensitive ion channel component 1)
- Fermt1 (fermitin family member 1)
- Itgb3 (integrin beta 3)
- Ptk2 (PTK2 protein tyrosine kinase 2)
- Adam9 (ADAM metallopeptidase domain 9)
- Skap1 (src family associated phosphoprotein 1)
- P2ry12 (purinergic receptor P2Y, G-protein coupled 12)

Gene list: GOBP_POSITIVE_REGULATION_OF_CELL_ADHESION_MEDIATED_BY_INTEGRIN
positive regulation of cell adhesion mediated by integrin
Exact source: GO:0033630
